Organism: Homo sapiens
Source: Harmonizome dataset CCLE Cell Line Gene CNV Profiles
Set type: cell line
Association: gene-cell line associations by copy number variation of gene across cell lines
Measurement: copy number variation by microarray

High copy number (393):
DUSP26, POFUT3, TTI2, MAK16, RNF122, MAP1LC3A, MIR644A, DYNLRB1, ITCH, PIGU, AHCY, TBC1D8, RERE, HBZ, FARS2, BCL2, MIR548AJ2, GRM7, FBXO45, ATP13A1, LPAR2, GMIP, CILP2, YJEFN3, TSSK6,
NDUFA13, PBX4, LINC00663, KIR2DL1, MEF2B, BORCS8, BORCS8-MEF2B, ZNF101, MAU2, DGCR6, TM6SF2, HAPLN4, SUGP1, RASD2, APOL5, MB, PRODH, ZNF93, ZNF253, ZNF506, GATAD2A, LMCD1, RAMP1, RFXANK, NR2C2AP,
NCAN, APOL6, ESPNL, UBE2F, SCLY, UBE2F-SCLY, CCL4L2, CCL4L1, KLHL30, CCL3L1, CCL3L3, ZNF14, DGCR5, RIN2, NAA20, SCP2D1-AS1, SCP2D1, LOC100270804, LINC00652, FOXRED2, TXN2, LOC100130264, EIF3D, PTCHD1-AS, MIR3192,
DZANK1, LINC00851, POLR3F, RBBP9, SEC23B, SMIM26, DTD1, OVOL2, KAT14, MGME1, CRNKL1, PET117, SNORD17, SNX5, SLC24A3, CACNG2, SSTR3, IL2RB, C1QTNF6, TMPRSS6, BANF2, RBFOX2, SIRPG, LOC100289473, SIRPA,
PDYN, RAC2, ENTPD6, SYNDIG1, IFT27, PVALB, ELOA3BP, ELOA3P, ELOA2, ELOA3DP, KATNAL2, STK35, FLJ33581, BFSP1, NCF4, CSF2RB, VSX1, ACSS1, LOC284798, GGTLC1, APOL3, DEFB132, LINC01433, APOL2, PRNP,
ADRA1D, DEFB129, SGSM3, SNORD119, SNRPB, TGM6, TGM3, SLC4A11, KIZ, TRIB3, ITPA, SOX12, ZCCHC3, PCED1A, CPXM1, C20orf141, TMEM239, EBF4, VPS16, PTPRA, CST7, APMAP, NOL12, SIRPD, PRNT,
PRND, LL22NC01-81G9.3, CIMIP4, MPST, TST, KCTD17, PYGB, RRBP1, DSTN, DEFB128, C20orf202, FLRT3, TMEM74B, APOL1, TCF15, APOL4, CSNK2A1, SLC52A3, SRXN1, CST2, CST5, DEFB126, ZNF343, SNORD86, SNORD56,
SNORA51, NOP56, MIR1292, SNORD57, SNORD110, IDH3B, DEFB127, TBC1D20, SMOX, MIR103B2, MIR103A2, CYTH4, NRSN2, CENPB, CDC25B, SPEF1, GFRA4, ADAM33, ATRN, SIGLEC1, NKX2-4, ELFN2, LZTS3, DDRGK1, FASTKD5,
AVP, UBOX5, UBOX5-AS1, OXT, MRPS26, GNRH2, SLC23A2, TMC2, RASSF2, RBCK1, FKBP1A, SDCBP2, FKBP1A-SDCBP2, SDCBP2-AS1, LGALS1, SNPH, NSFL1C, SIRPB2, DNAAF9, AP5S1, NCOR1P1, CDC42EP1, LGALS2, SH3BP1, PCNA,
PCNA-AS1, TMEM230, PDXP, LOC643406, LINC00658, LINC00654, PSMF1, SACK1F, LOC100130899, MIR659, MIR658, CST9L, GALR3, ANKRD54, CST1, MACROD2-AS1, FAM110A, MAVS, ANGPT4, INSM1, OTOR, EIF3L, SNRPB2, PCSK2, NDUFAF5,
ADISSP, HSPA12B, NKX2-2, XRN2, MYH9, RALGAPA2, RAD21L1, HAO1, ZNF133, TMX4, RNF24, BTBD3, PANK2, MFNG, CARD10, H1-0, GCAT, GGA1, MAFF, MIR663A, MIR663AHG, TRIOBP, PROKR2, CSTL1, MCHR1,
CST11, FHIT, ADSL, BMP2, CST13P, GRAP2, MIR4534, SOX10, POLR2F, ESF1, SCRT2, CST9, CST3, SEL1L2, C20orf96, CST4, CHADL, PAX1, ENTHD1, KIF16B, TNRC6B, ST13, MIR4766, GPCPD1, NANP,
SSTR4, THBD, JAG1, MIR1281, CDS2, NAPB, GZF1, NXT1, ISM1, ISM1-AS1, SPTLC3, CHGB, LRRN4, TRMT6, FERMT1, CRLS1, MCM8, DNAJB7, RBX1, C22orf23, FAM182B, MICALL1, SNAP25, MKKS, CFAP61,
LOC339593, SHLD1, CBX7, LINC01432, LINC00656, PDGFB, CD93, LAMP5, ATF4, RPS19BP1, CACNA1I, ABHD12, APOBEC3A, RSPO4, CBX6, DNAL4, SUN2, TOMM22, JOSD1, NPTXR, SLIT3, TMEM184B, GTPBP1, SLC16A8, PICK1,
TASP1, EP300, CST8, SLX4IP, APOBEC3D, L3MBTL2, ZNF337, FAM227A, CBY1, APOBEC3C, ANKEF1, SNAP25-AS1, APOBEC3H, XPNPEP3, DEFB125, TAB1, LOC100506472, TEF, SNORD43, RPL3, SNORD139, SNORD83A, SNORD83B, MGAT3, MIEF1,
SYNGR1, MRTFA, LOC284788, LINC00261, FOXA2, CSNK1E, DMC1, RANGAP1, APOBEC3B, NINL, SLC25A17, KDELR3, KCNJ4, APOBEC3F, APOBEC3G, BAIAP2L2, DDX17, PAK5

Low copy number (254):
COL5A3, FASTKD4, LOC339666, SASH1, STX8, PSAP, SPATA21, EBF2, VAV3, CYP4F11, C6orf132, EGLN1, SLC9A9, ZNF525, TMEM108, ANGPT1, ATG9B, GPATCH2, SCD5, SORCS1, ZNF826P, GUSBP10, LOC650226, ZNF716, ZNF479,
FBXO31, DDC-AS1, POU6F2-AS1, CFAP144P1, LOC646999, RALA, YAE1, VPS41, FIGNL1, C7orf25, MRPL32, PSMA2, BLVRA, MRPS24, LOC100506895, MIR3943, POLR2J4, UBE2D4, TMED4, DDX56, MYL7, PGAM2, OGDH, DBNL, GCK,
MIR4649, POLM, YKT6, AEBP1, POLD2, LINC00957, URGCP-MRPS24, URGCP, SPDYE1, RASA4CP, INHBA, LINC00265, MIR4657, H2AZ2, PPIA, NUDCD3, CAMK2B, SEPTIN14, MPLKIP, EPDR1, STARD3NL, SFRP4, GPR141, AOAH-IT1, NPC1L1,
MIR1200, EEPD1, UPP1, C7orf57, SUN3, HUS1, IGFBP1, RNY5, ADCY1, IGFBP3, SEPTIN7P2, SNORA5A, SNORA5B, SNORA5C, RAMP3, PKD1L1-AS1, LOC401324, ZMIZ2, NACAD, SNORA9, SNHG15, PURB, MYO1G, POM121L12, LSM5,
LOC100130673, NFE2L3, HNRNPA2B1, CBX3, AXDND1, LINC02902, LINC00525, SPMIP7, COA1, INHBA-AS1, NME8, HERPUD2, MATCAP2, AOAH, RP9P, NOS3, TBX20, CCM2, LINC00997, ZNRF2P1, MIR550A2, MIR550B2, MIR148A, RP9, SNX10,
RPS2P32, MALSU1, DPY19L1, KBTBD2, TRIL, ANLN, NT5C3A, SKAP2, HOXA-AS3, HOXA10-AS, HOXA10-HOXA9, HOTAIRM1, HOXA1, HOXA2, HOXA3, HOXA9, HOXA4, HOXA5, MIR196B, HOXA7, HOXA10, HOXA6, KIAA0087, DDC, LINC02860,
ZNRF2, DKFZP586I1420, MIR550B1, MIR550A1, PRR15, GGCT, CRHR2, GARS1, LOC401320, DPY19L1P1, TOMM7, SNORD93, IL6, GPNMB, NUP42, AVL9, CLK2P1, CCDC126, INMT, AQP1, FAM221A, WDR7, LOC100506178, LOC100506497, SPANXA2-OT1,
MIR550A3, MTURN, FKBP14, NEUROD6, NPVF, FKBP9, CYCS, GSDME, ITPRID1, HYCC1, GHRHR, PPP1R17, TNS3, COBL, TRA2A, STK31, NOD1, MINDY4, INMT-MINDY4, PALS2, PKD1L1, LOC441204, DPY19L2P3, ZNRF2P2, PLEKHA8,
WIPF3, IGF2BP3, DPY19L2P1, GRB10, NPY, CTSO, CDK13, JAZF1-AS1, EVX1, HOXA11-AS, HOTTIP, HOXA13, HOXA11, SCRN1, ADCYAP1R1, ASIC2, KLHL7, MIR3147, BMPER, RPL23P8, SEPTIN7, OSBPL3, KLHL7-DT, SP4, TMEM196,
POLR1F, MIR3146, IKZF1, TAX1BP1, CPVL, TWIST1, FERD3L, SP8, CACNA1C, DHRS4L2, PRPS1L1, HIBADH, SDK1, MACC1-AS1, MACC1, GSTTP2, COXFA4, ITGB8, SPMIP4, HECW1, TMEM106B, AGR3, AGR2, AHR, ANKMY2,
SOSTDC1, MEOX2, JAK1, VWDE

Set: 8305C
Human thyroid carcinoma cell line, established from the primary tumor of a 67-year-old woman with primary thyroid undifferentiated carcinoma. (BRENDA Tissue and Enzyme Source Ontology, BTO_0000919)
